Organism: Mus musculus
Source: DIANA-TarBase v9

Targets supported by HITS-CLIP (6):
- Sp1 (trans-acting transcription factor 1)
- Kat6a (K(lysine) acetyltransferase 6A)
- Matr3 (matrin 3)
- Pcf11 (PCF11 cleavage and polyadenylation factor subunit)
- Nfyb (nuclear transcription factor-Y beta)
- Fnbp4 (formin binding protein 4)

Targets supported by HITS-CLIP, Microarrays (2):
Tmem123, Zfp367

Targets supported by Microarrays (677):
2410002F23Rik, 4930453N24Rik, 6030458C11Rik, 9530068E07Rik, Abca3, Abcc4, Abcd1, Abcg2, Acbd5, Acer3, Acox1, Acsl5, Adam17, Adgre5, Adgrf5, Afg1l, Agfg2, Ago1, Aifm1, Akap7, Akt1, Akt3, Aldh1b1, Aldh3a2, Alg2,
Alpk3, Amotl1, Ampd3, Anapc5, Anapc7, Ankfy1, Ankib1, Ankrd12, Ankrd13c, Ankrd45, Ankrd52, Ankrd6, Ap1g2, Ap4e1, Arap2, Arfgap3, Arhgap1, Arhgap42, Arhgef12, Arhgef17, Arhgef18, Arhgef3, Arhgef5, Arhgef7, Arid4a,
Arid4b, Armcx3, Arsa, Asap2, Asb8, Asf1b, Ash1l, Aspa, Atf6b, Atl3, Atp7a, Atpsckmt, Atrn, Atxn1, Bahd1, Baz2b, Bbx, Bcl11a, Bcl2l11, Bcl7a, Bhlhe40, Bloc1s5, Bmi1, Bmp2k, Bnip2,
Brap, Btbd3, C87436, Ca13, Camk2n1, Caprin2, Casd1, Casp2, Cast, Cavin3, Cc2d1a, Ccar2, Ccdc141, Ccdc169, Ccdc73, Ccnd1, Ccng1, Ccng2, Ccser2, Cd109, Cd24a, Cd47, Cd55, Cd81, Cdc25b,
Cdca4, Cdh2, Cdk19, Cdk2ap2, Cdkn1a, Ceacam1, Cemip, Cenpi, Cenpq, Cep170, Cep55, Cfl2, Cgas, Chic1, Ckap2l, Clcc1, Clic1, Clip1, Clip4, Clock, Clptm1l, Cnot6, Cnot6l, Col18a1, Coq10b,
Cpd, Cpeb1, Cpeb2, Cpt1a, Crct1, Creb3, Crebrf, Crot, Cry2, Cs, Csl, Csnk1g1, Cxadr, Cyld, D030056L22Rik, D630045J12Rik, Daam1, Dapp1, Dazap2, Dcaf12l1, Dcaf6, Dcp2, Dctn4, Dcun1d4, Ddhd1,
Ddhd2, Ddias, Ddx3x, Ddx60, Dennd10, Dennd5b, Dglucy, Dip2a, Dnajb14, Dnajb9, Dnajc16, Dock9, Dph2, Dpp3, Dpp8, Dpysl2, Dram2, Dsn1, Dtx3l, Dync1li2, Dynll2, Dzip3, E2f7, Eci2, Ect2,
Eea1, Efhb, Efhd1, Ehd2, Ei24, Eif2ak2, Elavl2, Elk4, Eloa, Emc3, Emp1, Enpp4, Entpd4, Eogt, Epas1, Epdr1, Epha2, Ephb4, Ephx1, Erap1, Erbin, Erlin1, Ero1b, Exoc1, Ezh1,
F3, Fam20c, Fam3c, Fam8a1, Fanci, Fbxl3, Fbxl4, Fbxo10, Fbxo11, Fbxo25, Fbxo28, Fcho2, Ferry3, Fgd4, Fnbp1, Fndc3a, Foxj2, Frmd3, Frmd4a, Fryl, Fsd1l, Furin, Fyco1, Fzd6, Gabarap,
Galc, Galnt7, Gbp4, Gbp7, Gcc2, Gigyf1, Ginm1, Gk5, Gli3, Gls, Gnb5, Gns, Golga1, Golga2, Gpam, Gpatch11, Gpkow, Gpr137b, Gpsm2, Gramd1a, Gramd1b, Greb1l, Gyg1, Habp4, Hadhb,
Hbp1, Hcfc2, Herc1, Hes6, Hif1an, Hipk3, Hivep2, Hmgn5, Hook3, Hp1bp3, Hs2st1, Hs6st1, Hsd17b11, Hspa13, Hspb6, Hycc1, Id1, Ifi35, Ifit1, Ifngr2, Ift70b, Igdcc4, Il10rb, Il2rg, Il6st,
Il7, Irak2, Irf1, Irf2, Irf2bp2, Irf9, Irgm1, Itfg1, Itgb4, Itm2b, Itpripl2, Itsn2, Jade2, Jak2, Jmy, Jpt1, Jun, Jund, Jup, Kat2b, Kbtbd2, Kdm4b, Kif1b, Kif21a, Kif5b,
Kirrel1, Klf6, Klf7, Klhl20, Klhl28, Klhl42, Kmt2a, Kmt2e, Kpna2, Krcc1, Lamp2, Lats1, Lats2, Lclat1, Lcor, Lcorl, Lefty1, Lefty2, Leprotl1, Lgals8, Liph, Lix1l, Lnpep, Lpgat1, Lpin1,
Lrch2, Lrp11, Lrrc1, Lrrc31, Lrrc34, Lrrcc1, Ltap1, Lxn, Ly75, Lysmd3, Mab21l4, Magt1, Maoa, Map3k2, Marchf8, Marf1, Mast2, Mat2b, Mbd1, Mbd2, Mbnl2, Mcl1, Mdc1, Med28, Med6,
Mef2a, Meiob, Meioc, Mex3c, Mfap3l, Mfn2, Mgat4a, Mgat5, Micu1, Mier1, Mier3, Mink1, Mknk2, Mkrn1, Mmp11, Mmp14, Mmp23, Mospd2, Mpc1, Mpc2, Mrgpra9, Mrtfb, Msl1, Msl3, Mtln,
Mtm1, Mtmr3, Mtmr4, Mtus1, Mvb12b, Mxi1, Myb, Mybl1, Mynn, N4bp2, Nagk, Ncoa7, Ndel1, Ndn, Ndst1, Neo1, Neurod1, Nf1, Nfib, Nfic, Nhsl1, Nkiras1, Nmi, Nr2c1, Nr2c2,
Nr2f2, Nsd2, Nsd3, Nt5e, Oas1c, Oasl2, Ocrl, Olig1, Os9, P2rx4, P3h4, Pacs1, Pafah1b2, Pank3, Parp12, Parp14, Parp9, Pbx3, Pcgf5, Pcyt1a, Pde1b, Pde3b, Pdik1l, Pdk1, Pdk4,
Pecam1, Peg3, Pfn2, Phactr4, Phc3, Phlpp2, Pias3, Pik3cb, Pik3r3, Pip4k2a, Pja2, Pkd1, Plag1, Plagl2, Plch1, Plekha3, Plekhg1, Plekhm1, Plet1, Plin2, Plxdc1, Pml, Poglut3, Polk, Polq,
Ppp1r21, Ppp6c, Prdm16, Prdm4, Prdx3, Prkaa1, Prom1, Prr11, Prr14l, Prss35, Prss8, Ptpn21, Pvr, Qpct, Rab11fip1, Rab15, Rab22a, Rab29, Rab5b, Rab8b, Rabgap1, Rad51c, Ralgds, Rasa2, Rasal2,
Rasgef1a, Rassf9, Rb1, Rb1cc1, Rbl2, Rc3h2, Rcan3, Rcor3, Rell1, Retreg2, Rev3l, Rhob, Rhoc, Rhoq, Rictor, Rnf103, Rnf213, Rnf32, Rock2, Rpia, Rps6ka3, Rps6ka5, Rragc, Rragd, Rrm2b,
Rtn1, Rufy2, Samtor, Sanbr, Sass6, Sbf1, Sbno1, Scarb2, Scnn1a, Scpep1, Sec23ip, Senp5, Senp7, Septin2, Serinc1, Serpinb9b, Serping1, Setbp1, Sgms1, Sh3rf2, Shfl, Shtn1, Six4, Skida1, Skp2,
Slain2, Slc16a9, Slc17a9, Slc19a2, Slc25a40, Slc31a1, Slc35a4, Slc35a5, Slc35b4, Slc36a1, Slc39a6, Slc40a1, Slc6a15, Slco4c1, Slf1, Smad2, Smarcc2, Smyd1, Snrk, Snx8, Sort1, Sos1, Sos2, Sox11, Spart,
Specc1, Spice1, Spin4, Spryd7, Srgn, Ssh1, Ssh2, Ssx2ip, St3gal5, St6galnac2, Stam2, Stambp, Stil, Stk11ip, Stk17b, Stk38l, Suco, Suv39h1, Syap1, Syde1, Syne2, Syt11, Taf5l, Taf9b, Tagap1,
Tapbp, Tapt1, Tbc1d12, Tbc1d8b, Tbc1d9, Tbcel, Tcf12, Tes, Tex11, Tex2, Tfap4, Tfcp2, Tfrc, Tgfbr1, Tgfbr2, Thap2, Thtpa, Tmem106a, Tmem126b, Tmem129, Tmem131l, Tmem170b, Tmem183a, Tmem50b, Tmem63a,
Tmem64, Tmem65, Tmem87b, Tmem98, Tmx1, Tnfaip1, Tnfrsf21, Tnrc6a, Tnrc6b, Tob1, Tom1l2, Tor1b, Trappc10, Trappc14, Trim12a, Trim12c, Trip11, Trps1, Ttc8, Ttll6, Txnip, Txnrd3, Ube2b, Ube2j1, Ube2q2,
Ube2w, Ubn1, Uchl1, Uevld, Uhmk1, Ulk2, Usp25, Usp32, Usp40, Usp46, Usp53, Vim, Vma12, Vps13a, Vps26a, Vrk2, Wac, Wdr1, Wdr19, Wdr37, Wdr47, Wipf1, Wls, Wsb2, Wt1,
Xaf1, Xrcc4, Zbp1, Zbtb18, Zbtb37, Zbtb38, Zbtb41, Zbtb6, Zbtb7a, Zc2hc1a, Zc3h12c, Zc3h7a, Zeb1, Zer1, Zfp113, Zfp148, Zfp213, Zfp46, Zfp512b, Zfp558, Zfp597, Zfp68, Zfp800, Zfp827, Zfyve26,
Zkscan1, Znfx1

microRNA: mmu-miR-294-3p
